Gene list: TG(18:3(6Z,9Z,12Z)/20:0/20:3n6)
Species: Homo sapiens
Database: Harmonizome dataset HMDB Metabolites of Enzymes
Link: http://www.hmdb.ca/metabolites/HMDB52903
Set type: metabolite
Association: protein-metabolite associations by manual literature curation
Measurement: association by literature curation

Genes (34):
APOB LIPA LIPE CD36 LIPG CPT1B DGAT1 APOC3 LIPF PLB1 MOGAT3 PNPLA4 MGLL CES1 LPL PNLIPRP2 MOGAT1 P4HB SLC27A1 CETP CPT2 CPT1A APOA1 MTTP PNLIPRP1
MOGAT2 APOA4 PNPLA3 CEL PNLIP DGAT2 APOE APOA5 LIPC
